PEX3 (Saccharomyces cerevisiae): relations recorded in curated interaction databases

PEX3 interacts with CCR4 (BioGRID) [PMID 29158339]; LSM1 (BioGRID) [PMID 23222640]; PEX13 (IntAct/BioGRID) [PMID 12876220]; PEX14 (BioGRID) [PMID 10087260]; PEX19 (IntAct/BioGRID) [PMID 9418908, 11283351, 19017643, 19451657, 19948495, 22643220]; PEX5 (BioGRID) [PMID 16849337].